cranial nerve VII
Danio rerio, FishEnrichr library Phenotype GeneRIF Predicted zscore

Set type: genes predicted for the term from their co-expression with genes already linked to it

Genes (70):
ajuba, akap12b, akt2, alcamb, amotl2a, arf1, cd2ap, cdh2, cemip2, cers2b, chd7, col18a1a, ctcf, ctnna1, cxadr, dag1, dld, dock1, dusp6, dvl2, enc3, ephb4a, ephb4b, fbn3, fgf3,
fgfr1a, frem1b, fzd7a, fzd7b, gfpt1, gli2a, gli2b, gpc4, gspt1l, hcfc1a, heatr1, hmcn2, igf2bp1, ism1, itgav, kdm6ba, krt8, lama1, lamb1a, lfng, myh9a, net1, notch3, nucleolin, panx1a,
pard6gb, ptch2, rab11a, rad21a, rarab, rock2a, ror2, sall4, scrib, smarca4a, smarcc1a, smo, sulf1, tjp3, vangl2, vclb, wls, wnt5b, yap1, ybx1
